tendon formation
Danio rerio, Gene Ontology annotations

The process that gives rise to a tendon. This process pertains to the initial formation of a tendon from unspecified parts.

Identifier: GO:0035992
Parent terms: is a anatomical structure formation involved in morphogenesis; part of tendon development
Child terms with annotated genes: tendon cell differentiation (3)
Aspect: biological process
Evidence codes: IGI genetic interaction; IMP mutant phenotype

Genes annotated directly (3):
- scxa (scleraxis bHLH transcription factor a): acts upstream of or within, IGI with ZFIN:ZDB-GENO-200422-1 PMID:31100023; IMP PMID:31100023
- scxb (scleraxis bHLH transcription factor b): acts upstream of or within, IGI with ZFIN:ZDB-GENO-200422-1 PMID:31100023
- cyp26b1 (cytochrome P450 family 26 subfamily B member 1): acts upstream of or within, IMP PMID:29227993

Further genes annotated to more specific terms (2):
ebf1a, ebf3a
